GO term: 1-phosphatidylinositol-5-kinase activity
Species: Macaca mulatta
Database: Gene Ontology annotations
Description: Catalysis of the reaction: a 1-phosphatidyl-1D-myo-inositol + ATP = a 1-phosphatidyl-1D-myo-inositol 5-phosphate + ADP + H+.
Identifier: GO:0052810
Synonyms: 1-phosphatidylinositol 5-kinase activity
Parent terms: is a phosphatidylinositol kinase activity
Aspect: molecular function
Evidence codes: IBA biological aspect of ancestor; IEA electronic annotation

Genes annotated directly (1):
- PIKFYVE (phosphoinositide kinase, FYVE-type zinc finger containing): enables, IEA; IBA
